Cell type: cDC1 myeloid dendritic cell, spleen
Species: Homo sapiens
Database: Human Reference Atlas ASCT+B tables
Located in: Perifollicular Zone; Periarteriolar Lymphoid Sheath (PALS)
Organ: spleen
References: https://doi.org/10.4049/jimmunol.1002632; https://doi.org/10.1046/j.1365-2567.1997.00328.x; https://doi.org/10.1186/s13059-019-1906-x

Gene markers (2):
CLEC9A+, XCR1+

Protein markers (2):
- CD11c+
- CD141++
